# Hereditary angioedema

Organism: Homo sapiens
Source: Enrichr library Rare Diseases GeneRIF Gene Lists
Set type: genes associated with a disease
Resource: https://www.ncbi.nlm.nih.gov/gene/about-generif

Genes (19):
- KNG1 (kininogen 1)
- FCN3 (ficolin 3)
- C4A (complement C4A (Chido/Rodgers blood group))
- CD93 (CD93 molecule)
- CDH5 (cadherin 5)
- MASP2 (MBL associated serine protease 2)
- CRP (C-reactive protein)
- XPNPEP2 (X-prolyl aminopeptidase 2)
- SELE (selectin E)
- NOS3 (nitric oxide synthase 3)
- PLG (plasminogen)
- KLK1 (kallikrein 1)
- ACE (angiotensin I converting enzyme)
- MASP1 (MBL associated serine protease 1)
- BDKRB1 (bradykinin receptor B1)
- SERPING1 (serpin family G member 1)
- F12 (coagulation factor XII)
- KLKB1 (kallikrein B1)
- BDKRB2 (bradykinin receptor B2)
